Set: ATP4A
Species: Homo sapiens
Database: Enrichr library huMAP
Set type: proteins that physically interact with the named protein or belong to its complex
Resource: http://proteincomplexes.org/

Genes (17):
CAMK2A CRMP1 DCLK1 DPYSL2 DPYSL3 DPYSL5 GNG2 H2BC13 MAPT NCALD SNAP91 SNCB STX1B STXBP1 SYN1 SYT1 VSNL1
